# PSE1

Organism: Saccharomyces cerevisiae
Source: YeastEnrichr library PPI Hubs BioGRID 2018
Set type: interaction partners of the named gene

Genes (125):
ARX1, RAN, HTB1, MAE1, SPO12, RDS2, GLE2, NUD1, ACA1, DAL80, PDE2, NUP57, SOF1, NTE1, AFT1, SSA2, LYS12, PDR1, RPN11, ASR1, KGD2, NUP133, NUP159, RAD27, APE4,
SOR2, GSP1, GFA1, NUP1, NIC96, PRE6, URA2, ESC1, HAP2, SAS2, NUP53, HO, PAP2, FOL2, THO1, RVS167, DBP9, RPS26A, NUP100, UPA2, RPC82, TSR2, NUP2, RPT3, SPA2,
NUP188, ECM1, SPB4, RPS14B, YPL088W, WTM2, PDB1, HHF2, NUP60, CSE4, INO4, RRP12, DAM1, POM33, CDC14, TUB1, ULP1, STE12, HHF1, APL2, NUP116, NOP1, NSP1, HHT1, MMS22,
RPL23A, YRA2, SAS5, RPS26B, ABF1, MDS3, KCS1, AIM46, SRP1, RPL25, RDR1, GSY2, PRE8, FAP7, SCL1, ISW1, PSG1, CDH1, YRA1, ASM4, NUP49, ALB1, CSM3, HHT2, DHH1,
GSP2, NUP42, PUF2, PRE10, PRE5, SOR1, HTA1, RPT5, MND2, TFG2, HSP10, ACE2, SPT15, YAP1, DUO1, IPL1, NUP82, NUP145, NOP19, PDA1, KAP95, BDH2, SLX9, ILV1, PHO4
